Organism: Homo sapiens
Source: Harmonizome dataset GeneRIF Biological Term Annotations
Set type: biological term
Association: gene-biological term associations from literature-supported statements describing functions of genes
Measurement: association by literature curation

Genes (8):
- CDKN1A (cyclin dependent kinase inhibitor 1A)
- CDKN1B (cyclin dependent kinase inhibitor 1B)
- CDKN2A (cyclin dependent kinase inhibitor 2A)
- CDKN2B (cyclin dependent kinase inhibitor 2B)
- CTTN (cortactin)
- PTK2 (protein tyrosine kinase 2)
- RHOA (ras homolog family member A)
- SKP2 (S-phase kinase associated protein 2)

Gene set: cdkis
